autosomal recessive congenital nystagmus
Drosophila melanogaster, Alliance of Genome Resources disease annotations

A congenital nystagmus characterized by autosomal recessive inheritance.

Identifier: DOID:0111797
Synonyms: congenital motor nystagmus, autosomal recessive
Parent terms: is a autosomal recessive disease; is a congenital nystagmus
Child terms with annotated genes: autosomal recessive congenital nystagmus 8 (3)
Evidence codes: IEA electronic annotation

Associated genes (3):
- robo1 (roundabout 1): implicated via orthology, IEA based on ROBO1 (Hsa)
- robo2 (roundabout 2): implicated via orthology, IEA based on ROBO1 (Hsa)
- robo3 (roundabout 3): implicated via orthology, IEA based on ROBO1 (Hsa)
